# cerebral cortex neuron differentiation (GO:0021895)

Organism: Rattus norvegicus
Source: miEAA, GO Annotations indirect mature

microRNAs (3):
rno-miR-139-5p, rno-miR-141-3p, rno-miR-21-5p
